TG(20:3n6/16:1(9Z)/20:4(8Z,11Z,14Z,17Z))
Homo sapiens, Harmonizome dataset HMDB Metabolites of Enzymes

Link: http://www.hmdb.ca/metabolites/HMDB53756
Set type: metabolite
Association: protein-metabolite associations by manual literature curation
Measurement: association by literature curation

Genes (34):
APOA1, APOA4, APOA5, APOB, APOC3, APOE, CD36, CEL, CES1, CETP, CPT1A, CPT1B, CPT2, DGAT1, DGAT2, LIPA, LIPC, LIPE, LIPF, LIPG, LPL, MGLL, MOGAT1, MOGAT2, MOGAT3,
MTTP, P4HB, PLB1, PNLIP, PNLIPRP1, PNLIPRP2, PNPLA3, PNPLA4, SLC27A1
